Hyphomicrobium methylovorum: curated Gene Ontology annotations
Source: UniProt-GOA
Evidence codes: EXP inferred from experiment; IDA direct assay

L-serine:glyoxylate transaminase activity (molecular function, GO:0050281)
- sgaA (Serine--glyoxylate aminotransferase): enables, EXP PMID:8898880

isocitrate lyase activity (molecular function, GO:0004451)
- aceA (Isocitrate lyase): enables, IDA PMID:9395332

magnesium ion binding (molecular function, GO:0000287)
- aceA: enables, IDA PMID:9395332

transition metal ion binding (molecular function, GO:0046914)
- aceA: enables, IDA PMID:9395332

glyoxylate cycle (biological process, GO:0006097)
- aceA: involved in, IDA PMID:9395332

tricarboxylic acid cycle (biological process, GO:0006099)
- aceA: involved in, IDA PMID:9395332
